microRNA set: EGF
Species: Homo sapiens
Database: miEAA, miRTarBase mature

microRNAs (21):
- hsa-miR-1233-3p
- hsa-miR-940
- hsa-miR-2467-5p
- hsa-miR-4433a-3p
- hsa-miR-1827
- hsa-miR-6807-5p
- hsa-miR-485-5p
- hsa-miR-1304-5p
- hsa-miR-4722-5p
- hsa-miR-4649-3p
- hsa-miR-3975
- hsa-miR-665
- hsa-miR-223-5p
- hsa-miR-3188
- hsa-miR-6893-5p
- hsa-miR-6840-3p
- hsa-miR-6894-5p
- hsa-miR-6765-5p
- hsa-miR-6808-5p
- hsa-miR-1225-3p
- hsa-miR-6884-5p
